# k-opioid iModulon

Organism: Pseudomonas aeruginosa PAO1
Source: iModulonDB, dataset precise364
Method: independent component analysis of an RNA expression compendium
Expression variance explained: 0.57%

Member genes:
- PA1211: hypothetical protein [Function unknown]
- PA1212: major facilitator superfamily transporter [Carbohydrate transport and metabolism]
- PA1213: hypothetical protein [Secondary metabolites biosynthesis, transport, and catabolism]
- PA1214: hypothetical protein [Amino acid transport and metabolism]
- PA1215: hypothetical protein [Lipid transport and metabolism]
- PA1216: hypothetical protein [Function unknown]
- PA1217: 2-isopropylmalate synthase [Amino acid transport and metabolism]
- PA1218: hypothetical protein [Secondary metabolites biosynthesis, transport, and catabolism]
- PA1219: hypothetical protein [Secondary metabolites biosynthesis, transport, and catabolism]
- PA1220: hypothetical protein [Secondary metabolites biosynthesis, transport, and catabolism]
- PA1221: hypothetical protein [Secondary metabolites biosynthesis, transport, and catabolism]

Regulator: k-opioid
Function: Nonribosomal peptide synthetase (Pyoveridine)
Category: Biosynthetic Gene Cluster
Overlap with the known regulon: precision 100%, recall 100%
